Flat capital femoral epiphysis
Homo sapiens, Human Phenotype Ontology gene annotations

An abnormal flattening of the proximal epiphysis of the femur.

Identifier: HP:0003370
Synonyms: Flat capital femoral epiphyses; Flat end part of innermost thighbone; Flat femoral capital epiphyses; Flat proximal femoral epiphyses; Flattened proximal femoral epiphyses
Parent terms: is a Abnormality of the epiphysis of the femoral head; is a Flattened femoral epiphysis

Genes with this phenotype in their diseases (12):
- ACAN (aggrecan): spondyloepiphyseal dysplasia, Kimberley type (OMIM:608361)
- CCN6 (cellular communication network factor 6): Progressive pseudorheumatoid dysplasia (ORPHA:1159, occasional)
- COL2A1 (collagen type II alpha 1 chain): spondyloperipheral dysplasia (OMIM:271700, 1/1); spondyloepiphyseal dysplasia with metatarsal shortening (OMIM:609162)
- COL9A1 (collagen type IX alpha 1 chain): Stickler syndrome, type 4 (OMIM:614134, 2/4); epiphyseal dysplasia, multiple, 6 (OMIM:614135)
- GNPTG (N-acetylglucosamine-1-phosphate transferase subunit gamma): GNPTG-mucolipidosis (OMIM:252605, 1/1)
- KIF22 (kinesin family member 22): Spondyloepimetaphyseal dysplasia with joint laxity, leptodactylic type (ORPHA:93360, occasional); spondyloepimetaphyseal dysplasia with multiple dislocations (OMIM:603546)
- SLC26A2 (solute carrier family 26 member 2): multiple epiphyseal dysplasia type 4 (OMIM:226900)
- SLC39A13 (solute carrier family 39 member 13): SLC39A13-related spondylodysplastic Ehlers-Danlos syndrome (ORPHA:157965, frequent); Ehlers-Danlos syndrome, spondylodysplastic type, 3 (OMIM:612350)
- TBX4 (T-box transcription factor 4): coxopodopatellar syndrome (OMIM:147891)
- TONSL (tonsoku like, DNA repair protein): SPONASTRIME dysplasia (ORPHA:93357, occasional); spondyloepimetaphyseal dysplasia, sponastrime type (OMIM:271510)
- TRPS1 (transcriptional repressor GATA binding 1): trichorhinophalangeal syndrome type I (OMIM:190350)
- UFSP2 (UFM1 specific peptidase 2): hip dysplasia, Beukes type (OMIM:142669)
